negative regulation of chronic inflammatory response (GO:0002677)
Mus musculus, miEAA, GO Annotations indirect mature

microRNAs (7):
mmu-miR-29b-3p, mmu-miR-873a-5p, mmu-miR-664-3p, mmu-miR-23a-3p, mmu-miR-210-3p, mmu-miR-136-5p, mmu-miR-503-5p
